Relations of Homo sapiens RPL7A in curated interaction databases, through Pathway Commons (part 2 of 2)

RPL7A interacts with RPL35A (IntAct/BioGRID) [PMID 25901680, 26344197, 29143818, 33479117]; RPL36 (IntAct/BioGRID) [PMID 22863883, 22939629, 24981860, 25901680, 26344197, 29143818 and 3 more]; RPL36A (IntAct) [PMID 25901680, 29143818, 33479117]; RPL36AL (BioGRID) [PMID 33961781]; RPL37 (IntAct) [PMID 25901680, 29143818, 33479117]; RPL37A (IntAct/BioGRID) [PMID 22939629, 25901680, 26344197, 28514442, 29143818, 33479117 and 1 more]; RPL38 (IntAct/BioGRID) [PMID 22939629, 25901680, 26344197, 29143818, 33479117, 35831314]; RPL39 (IntAct) [PMID 25901680, 29143818, 33479117]; RPL3L (BioGRID) [PMID 26344197]; RPL4 (IntAct/BioGRID) [PMID 22939629, 25901680, 26344197, 29143818, 33479117, 33961781 and 2 more]; RPL41 (IntAct) [PMID 25901680, 29143818]; RPL5 (IntAct/BioGRID) [PMID 22939629, 25901680, 26344197, 29143818, 33479117, 33961781 and 2 more]; RPL6 (IntAct/BioGRID) [PMID 22939629, 24981860, 25901680, 26344197, 29143818, 33479117 and 1 more]; RPL7 (IntAct/BioGRID) [PMID 15047060, 22939629, 24981860, 25901680, 26344197, 29143818 and 2 more]; RPL7L1 (IntAct/BioGRID) [PMID 30021884, 33961781]; RPL8 (IntAct/BioGRID) [PMID 22939629, 24981860, 25901680, 26344197, 29143818, 33479117 and 1 more]; RPL9 (IntAct/BioGRID) [PMID 22939629, 25901680, 26344197, 29143818, 33479117, 33961781 and 1 more]; RPL9P7 (IntAct/BioGRID) [PMID 22939629, 25901680, 26344197, 29143818, 33479117, 33961781 and 1 more]; RPL9P8 (IntAct/BioGRID) [PMID 22939629, 25901680, 26344197, 29143818, 33479117, 33961781 and 1 more]; RPLP0 (IntAct/BioGRID) [PMID 15047060, 22863883, 22939629, 26344197, 33961781, 35831314]; RPLP0P6 (BioGRID) [PMID 22939629]; RPLP1 (IntAct/BioGRID) [PMID 15047060, 22939629, 26344197, 33961781]; RPLP2 (BioGRID) [PMID 24981860, 26344197, 33961781, 35831314]; RPS10 (IntAct/BioGRID) [PMID 15047060, 25901680, 26344197, 29143818]; RPS11 (IntAct/BioGRID) [PMID 22939629, 25901680, 26344197, 29143818].
RPL7A interacts with RPS12 (IntAct/BioGRID) [PMID 15047060, 22939629, 26344197, 29143818]; RPS13 (IntAct/BioGRID) [PMID 15047060, 22939629, 25901680, 26344197, 29143818, 33961781]; RPS14 (IntAct/BioGRID) [PMID 22939629, 25901680, 26344197, 29143818, 33961781]; RPS15 (IntAct/BioGRID) [PMID 25901680, 26344197, 29143818, 33961781]; RPS15A (IntAct/BioGRID) [PMID 22939629, 25901680, 26344197, 29143818]; RPS16 (IntAct/BioGRID) [PMID 22939629, 25901680, 26344197, 29143818, 35271311]; RPS17 (IntAct) [PMID 25901680, 29143818]; RPS18 (IntAct/BioGRID) [PMID 15047060, 25901680, 26344197, 29143818]; RPS19 (IntAct/BioGRID) [PMID 15047060, 22939629, 25901680, 26344197, 29143818]; RPS2 (IntAct/BioGRID) [PMID 22939629, 25901680, 26344197, 29143818]; RPS20 (IntAct/BioGRID) [PMID 22939629, 25901680, 26344197, 29143818]; RPS21 (IntAct/BioGRID) [PMID 22939629, 25901680, 29143818]; RPS23 (IntAct/BioGRID) [PMID 22939629, 25901680, 26344197, 29143818]; RPS24 (IntAct/BioGRID) [PMID 15047060, 22939629, 25901680, 29143818, 33961781, 34079125]; RPS25 (IntAct/BioGRID) [PMID 22939629, 25901680, 26344197, 29143818]; RPS26 (IntAct/BioGRID) [PMID 22939629, 25901680, 26344197, 29143818, 33961781]; RPS27 (IntAct/BioGRID) [PMID 25901680, 26344197, 29143818]; RPS27A (IntAct/BioGRID) [PMID 22939629, 25901680, 29143818]; RPS27L (BioGRID) [PMID 22939629]; RPS28 (IntAct/BioGRID) [PMID 22939629, 25901680, 29143818]; RPS29 (IntAct) [PMID 25901680, 29143818]; RPS3 (IntAct/BioGRID) [PMID 22939629, 25901680, 26344197, 29143818]; RPS3A (IntAct/BioGRID) [PMID 15047060, 22939629, 25901680, 26344197, 29143818, 33961781]; RPS4X (IntAct/BioGRID) [PMID 15047060, 22939629, 25901680, 26344197, 29143818]; RPS4Y2 (BioGRID) [PMID 33961781].
RPL7A interacts with RPS5 (IntAct/BioGRID) [PMID 22939629, 25901680, 26344197, 29143818, 33961781]; RPS6 (IntAct/BioGRID) [PMID 22939629, 25901680, 26344197, 27022092, 29143818, 29568061 and 1 more]; RPS6KB2 (BioGRID) [PMID 30320934]; RPS7 (IntAct/BioGRID) [PMID 15047060, 25901680, 26344197, 29143818]; RPS8 (IntAct/BioGRID) [PMID 15047060, 22939629, 25901680, 26344197, 29143818, 33961781]; RPS9 (IntAct/BioGRID) [PMID 15047060, 22939629, 25901680, 26344197, 29143818]; RPSA (IntAct/BioGRID) [PMID 15047060, 22939629, 25901680, 26344197, 29143818]; RPTOR (BioGRID) [PMID 25940091]; RRP15 (BioGRID) [PMID 33961781]; RRP1B (IntAct/BioGRID) [PMID 20926688, 33961781]; RRP8 (IntAct/BioGRID) [PMID 28514442, 33961781]; RRS1 (IntAct/BioGRID) [PMID 28514442, 33961781]; RSBN1 (BioGRID) [PMID 33961781]; RSBN1L (BioGRID) [PMID 33961781]; RSL1D1 (IntAct/BioGRID) [PMID 24981860, 30021884, 33961781]; RSL24D1 (BioGRID) [PMID 33961781]; SART1 (BioGRID) [PMID 33961781]; SART3 (IntAct/BioGRID) [PMID 28514442, 33961781]; SBDS (BioGRID) [PMID 19602484]; SEC61B (BioGRID) [PMID 35271311]; SERBP1 (BioGRID) [PMID 34079125]; SF3B2 (BioGRID) [PMID 33961781]; SFN (BioGRID) [PMID 17361185]; SGO1 (HPRD) [PMID 16541025]; SIRT1 (BioGRID) [PMID 33961781].
RPL7A interacts with SIRT7 (BioGRID) [PMID 22586326]; SLC23A2 (IntAct) [PMID 30021884]; SLC25A5 (BioGRID) [PMID 22939629]; SLC25A6 (BioGRID) [PMID 22939629]; SMYD3 (IntAct/BioGRID) [PMID 24981860]; SNAI1 (BioGRID) [PMID 29331416]; SNIP1 (BioGRID) [PMID 30404004]; SNRNP40 (BioGRID) [PMID 37689310]; SNRNP70 (BioGRID) [PMID 29802200]; SNW1 (IntAct) [PMID 20467437]; SOCS3 (BioGRID) [PMID 21988832]; SPATS2 (BioGRID) [PMID 33961781]; SPATS2L (BioGRID) [PMID 33961781]; SPPL3 (BioGRID) [PMID 33961781]; SPRTN (BioGRID) [PMID 33567341]; SPTY2D1 (BioGRID) [PMID 33961781]; SRP19 (BioGRID) [PMID 35271311]; SRP68 (BioGRID) [PMID 33961781, 35271311]; SRP72 (BioGRID) [PMID 35271311]; SRP9 (BioGRID) [PMID 35271311]; SRPK2 (BioGRID) [PMID 33961781]; SRPK3 (BioGRID) [PMID 33961781]; SRRM2 (BioGRID) [PMID 16159877]; SRSF1 (BioGRID) [PMID 33961781]; SRSF3 (BioGRID) [PMID 33961781].
RPL7A interacts with SRSF6 (BioGRID) [PMID 33961781]; SSB (BioGRID) [PMID 35271311]; SSR1 (BioGRID) [PMID 34079125]; SSRP1 (IntAct) [PMID 15047060]; STAM2 (IntAct) [PMID 31585087]; STAT1 (IntAct) [PMID 31585087]; STAU1 (IntAct/BioGRID/HPRD) [PMID 15303970, 23125841, 33961781]; STAU2 (BioGRID) [PMID 33961781]; STIP1 (BioGRID) [PMID 33239621]; SURF6 (BioGRID) [PMID 33961781]; SYNE1 (BioGRID) [PMID 30021884]; SYNE2 (IntAct/BioGRID) [PMID 30021884]; TAF1C (BioGRID) [PMID 33961781]; TAF1D (BioGRID) [PMID 33961781]; TAGLN (IntAct) [PMID 32774160]; TARDBP (BioGRID) [PMID 20020773]; TAX1BP1 (BioGRID) [PMID 33545068]; TENT4B (BioGRID) [PMID 33961781]; TERF1 (BioGRID) [PMID 33961781]; TFCP2 (BioGRID) [PMID 31501420]; THAP12 (BioGRID) [PMID 33961781]; TIPARP (BioGRID) [PMID 35439318]; TMEM192 (BioGRID) [PMID 33545068]; TMEM35A (IntAct/BioGRID) [PMID 30021884]; TMPO (BioGRID) [PMID 28902428].
RPL7A interacts with TNF (BioGRID) [PMID 27545878]; TNPO1 (IntAct) [PMID 15047060]; TNS3 (IntAct) [PMID 31585087]; TOE1 (BioGRID) [PMID 33961781]; TP53 (BioGRID) [PMID 23443559, 25144556, 31152661]; TPT1 (IntAct) [PMID 27607350]; TRAP1 (BioGRID) [PMID 24113185]; TRIM23 (BioGRID) [PMID 35844135]; TRIM25 (BioGRID) [PMID 29117863]; TRIM26 (BioGRID) [PMID 33869196]; TRIM31 (BioGRID) [PMID 34650049]; TRIM37 (BioGRID) [PMID 33194618]; TRIM56 (BioGRID) [PMID 33961781]; TRIM67 (BioGRID) [PMID 36215168]; TRIP12 (BioGRID) [PMID 33961781]; TRIP4 (BioGRID) [PMID 27684187]; TTF1 (BioGRID) [PMID 33961781]; TTK (IntAct/BioGRID) [PMID 26496610]; TUBA1A (IntAct) [PMID 15047060]; TUBA8 (BioGRID) [PMID 33961781]; TUBB (IntAct) [PMID 15047060]; UBA52 (IntAct) [PMID 25901680, 29143818, 33479117]; UBB (IntAct) [PMID 15047060]; UBE2M (BioGRID) [PMID 28581483]; UBE2O (BioGRID) [PMID 36273042].
RPL7A interacts with UBL4A (BioGRID) [PMID 23246001]; UFL1 (BioGRID) [PMID 32807901]; ULK4 (IntAct/BioGRID) [PMID 30021884]; UPF1 (IntAct/BioGRID) [PMID 19417104]; USP48 (BioGRID) [PMID 36607699]; USP7 (BioGRID) [PMID 36243803]; UTP14A (BioGRID) [PMID 33961781]; UTP18 (BioGRID) [PMID 33961781]; UTP3 (BioGRID) [PMID 33961781]; VCAM1 (IntAct/BioGRID) [PMID 19738201, 22623428]; VDAC1 (IntAct) [PMID 15047060]; VDAC2 (IntAct) [PMID 15047060]; VDAC3 (IntAct) [PMID 15047060]; VHL (BioGRID) [PMID 21942715]; VIM (IntAct) [PMID 15047060]; VRK1 (BioGRID) [PMID 28927264]; WDR46 (BioGRID) [PMID 33961781]; WDR5 (BioGRID) [PMID 33022573]; WDR74 (BioGRID) [PMID 33961781]; WDR77 (BioGRID) [PMID 28977470]; WSB2 (BioGRID) [PMID 37689310]; WWP2 (BioGRID) [PMID 31048545]; XPC (IntAct) [PMID 34591642]; XPO1 (BioGRID) [PMID 26673895]; YAP1 (BioGRID) [PMID 25796446, 31501420].
RPL7A interacts with YBX1 (IntAct/BioGRID) [PMID 15047060, 33961781]; YBX3 (BioGRID) [PMID 33961781]; YTHDC2 (BioGRID) [PMID 33961781]; ZBTB24 (BioGRID) [PMID 33961781]; ZBTB41 (BioGRID) [PMID 33961781]; ZBTB47 (BioGRID) [PMID 33961781]; ZC3H10 (BioGRID) [PMID 33961781]; ZC3H18 (IntAct/BioGRID) [PMID 29298432]; ZC3H3 (BioGRID) [PMID 33961781]; ZC3HAV1 (IntAct/BioGRID) [PMID 28514442, 33961781]; ZCCHC7 (BioGRID) [PMID 33961781]; ZCRB1 (BioGRID) [PMID 33961781]; ZEB1 (BioGRID) [PMID 34462429]; ZFP62 (BioGRID) [PMID 33961781]; ZFP91 (BioGRID) [PMID 33961781]; ZHX3 (IntAct/BioGRID) [PMID 30021884]; ZNF16 (BioGRID) [PMID 33961781]; ZNF189 (BioGRID) [PMID 33961781]; ZNF2 (IntAct/BioGRID) [PMID 28514442]; ZNF22 (BioGRID) [PMID 33961781]; ZNF317 (BioGRID) [PMID 33961781]; ZNF330 (BioGRID) [PMID 34079125]; ZNF48 (BioGRID) [PMID 33961781]; ZNF512 (BioGRID) [PMID 33961781]; ZNF574 (BioGRID) [PMID 33961781].
RPL7A interacts with ZNF668 (BioGRID) [PMID 33961781]; ZNF746 (BioGRID) [PMID 25315684]; ZNF768 (BioGRID) [PMID 33961781]; ZNF770 (BioGRID) [PMID 33961781]; ZNF771 (BioGRID) [PMID 33961781]; ZRANB1 (BioGRID) [PMID 35944360]; ZSCAN25 (BioGRID) [PMID 33961781].
RPL7A is in a complex with ACTA2 (CORUM) [PMID 12777385]; ACTG2 (CORUM) [PMID 12777385]; AGO2 (CORUM) [PMID 17507929]; BRIX1 (CORUM) [PMID 12777385]; DDX21 (CORUM) [PMID 12777385]; DHX9 (CORUM) [PMID 12777385]; DICER1 (CORUM) [PMID 17507929]; EBNA1BP2 (CORUM) [PMID 12777385]; EEF1A1 (CORUM) [PMID 12777385]; EEF2 (CORUM) [PMID 12777385]; EIF6 (CORUM) [PMID 17507929]; FAU (CORUM) [PMID 14681386]; FBL (CORUM) [PMID 12777385]; GNL3 (CORUM) [PMID 12777385]; H1-10 (CORUM) [PMID 12777385]; H1-3 (CORUM) [PMID 12777385]; H2BC14 (CORUM) [PMID 12777385]; HNRNPA1 (CORUM) [PMID 12777385]; HNRNPM (CORUM) [PMID 12777385]; HNRNPU (CORUM) [PMID 12777385]; IGF2BP1 (CORUM) [PMID 12777385]; ILF2 (CORUM) [PMID 12777385]; ILF3 (CORUM) [PMID 12777385]; LUC7L2 (CORUM) [PMID 12777385]; LYAR (CORUM) [PMID 12777385].
RPL7A is in a complex with MOV10 (CORUM) [PMID 17507929]; MYBBP1A (CORUM) [PMID 12777385]; NAP1L1 (CORUM) [PMID 12777385]; NCL (CORUM) [PMID 12777385]; NOLC1 (CORUM) [PMID 12777385]; NOP56 (CORUM) [PMID 12777385]; NOP58 (CORUM) [PMID 12777385]; NPM1 (CORUM) [PMID 12777385]; PWP1 (CORUM) [PMID 12777385]; RBM28 (CORUM) [PMID 12777385]; RNA28S5 (IntAct) [PMID 14681455, 25901680, 26684695, 30075139, 34081545, 36517592]; RNA5-8S5 (IntAct) [PMID 14681455, 25901680, 26684695, 30075139, 34081545, 36517592]; RNA5S17 (IntAct) [PMID 14681455, 25901680, 26684695, 30075139, 34081545, 36517592]; RPL10 (IntAct/CORUM) [PMID 12777385, 14681386, 14681455, 25901680, 26684695, 30075139 and 2 more]; RPL10A (IntAct/CORUM) [PMID 12777385, 14681386, 14681455, 17507929, 25901680, 26684695 and 3 more]; RPL10L (IntAct) [PMID 14681455, 25901680, 30075139]; RPL11 (IntAct/CORUM) [PMID 12777385, 14681386, 14681455, 17507929, 25901680, 26684695 and 3 more]; RPL12 (IntAct/CORUM) [PMID 12777385, 14681386, 14681455, 17507929, 25901680, 26684695 and 3 more]; RPL13 (IntAct/CORUM) [PMID 12777385, 14681386, 14681455, 17507929, 25901680, 26684695 and 3 more]; RPL13A (IntAct/CORUM) [PMID 12777385, 14681386, 14681455, 25901680, 26684695, 30075139 and 2 more]; RPL14 (IntAct/CORUM) [PMID 12777385, 14681386, 14681455, 17507929, 25901680, 26684695 and 3 more]; RPL15 (IntAct/CORUM) [PMID 12777385, 14681386, 14681455, 17507929, 25901680, 26684695 and 3 more]; RPL17 (IntAct/CORUM) [PMID 12777385, 14681386, 14681455, 25901680, 26684695, 30075139 and 2 more]; RPL18 (IntAct/CORUM) [PMID 12777385, 14681386, 14681455, 25901680, 26684695, 30075139 and 2 more]; RPL18A (IntAct/CORUM) [PMID 12777385, 14681386, 14681455, 17507929, 25901680, 26684695 and 3 more].
RPL7A is in a complex with RPL19 (IntAct/CORUM) [PMID 12777385, 14681386, 14681455, 17507929, 25901680, 26684695 and 3 more]; RPL21 (IntAct/CORUM) [PMID 12777385, 14681386, 14681455, 17507929, 25901680, 26684695 and 3 more]; RPL22 (CORUM) [PMID 12777385, 14681386]; RPL23 (IntAct/CORUM) [PMID 12777385, 14681386, 14681455, 25901680, 26684695, 30075139 and 2 more]; RPL23A (IntAct/CORUM) [PMID 12777385, 14681386, 14681455, 25901680, 26684695, 30075139 and 2 more]; RPL24 (IntAct/CORUM) [PMID 12777385, 14681386, 14681455, 25901680, 26684695, 30075139 and 2 more]; RPL26 (CORUM) [PMID 12777385, 14681386]; RPL27 (IntAct/CORUM) [PMID 12777385, 14681386, 14681455, 17507929, 25901680, 26684695 and 3 more]; RPL27A (IntAct/CORUM) [PMID 12777385, 14681386, 14681455, 25901680, 26684695, 30075139 and 2 more]; RPL28 (IntAct/CORUM) [PMID 12777385, 14681386, 14681455, 17507929, 25901680, 26684695 and 3 more]; RPL29 (IntAct/CORUM) [PMID 12777385, 14681386, 14681455, 25901680, 26684695, 30075139 and 2 more]; RPL3 (IntAct/CORUM) [PMID 12777385, 14681386, 14681455, 25901680, 30075139]; RPL30 (IntAct/CORUM) [PMID 12777385, 14681386, 14681455, 17507929, 25901680, 26684695 and 3 more]; RPL31 (IntAct/CORUM) [PMID 12777385, 14681386, 14681455, 25901680, 26684695, 30075139 and 2 more]; RPL32 (IntAct/CORUM) [PMID 12777385, 14681386, 14681455, 17507929, 25901680, 26684695 and 3 more]; RPL34 (IntAct/CORUM) [PMID 14681386, 14681455, 17507929, 25901680, 26684695, 30075139 and 2 more]; RPL35 (IntAct/CORUM) [PMID 12777385, 14681386, 14681455, 25901680, 26684695, 30075139 and 2 more]; RPL35A (IntAct/CORUM) [PMID 12777385, 14681386, 14681455, 17507929, 25901680, 26684695 and 3 more]; RPL36 (IntAct/CORUM) [PMID 12777385, 14681386, 14681455, 17507929, 25901680, 26684695 and 3 more]; RPL36A (IntAct/CORUM) [PMID 12777385, 14681386, 14681455, 25901680, 26684695, 30075139 and 2 more]; RPL37 (IntAct/CORUM) [PMID 14681386, 14681455, 25901680, 26684695, 30075139, 34081545 and 1 more]; RPL37A (IntAct/CORUM) [PMID 12777385, 14681386, 14681455, 17507929, 25901680, 26684695 and 3 more]; RPL38 (IntAct/CORUM) [PMID 14681386, 14681455, 25901680, 26684695, 30075139, 34081545 and 1 more]; RPL39 (IntAct/CORUM) [PMID 12777385, 14681386, 14681455, 25901680, 26684695, 30075139 and 2 more]; RPL39L (IntAct) [PMID 14681455, 25901680, 30075139].
RPL7A is in a complex with RPL3L (IntAct) [PMID 14681455, 25901680, 26684695, 30075139, 34081545, 36517592]; RPL4 (IntAct/CORUM) [PMID 12777385, 14681386, 14681455, 25901680, 26684695, 30075139 and 2 more]; RPL41 (IntAct/CORUM) [PMID 14681386, 14681455, 25901680, 26684695, 30075139, 34081545 and 1 more]; RPL5 (IntAct/CORUM) [PMID 12777385, 14681386, 14681455, 25901680, 26684695, 30075139 and 2 more]; RPL6 (IntAct/CORUM) [PMID 12777385, 14681386, 14681455, 25901680, 26684695, 30075139 and 2 more]; RPL7 (IntAct/CORUM) [PMID 12777385, 14681386, 14681455, 17507929, 25901680, 26684695 and 3 more]; RPL8 (IntAct/CORUM) [PMID 12777385, 14681386, 14681455, 25901680, 26684695, 30075139 and 2 more]; RPL9 (IntAct/CORUM) [PMID 12777385, 14681386, 14681455, 25901680, 26684695, 30075139 and 2 more]; RPL9P7 (IntAct/CORUM) [PMID 12777385, 14681386, 14681455, 25901680, 26684695, 30075139 and 2 more]; RPL9P8 (IntAct/CORUM) [PMID 12777385, 14681386, 14681455, 25901680, 26684695, 30075139 and 2 more]; RPLP0 (IntAct/CORUM) [PMID 12777385, 14681386, 14681455, 25901680, 26684695, 30075139 and 2 more]; RPLP1 (IntAct/CORUM) [PMID 12777385, 14681386, 14681455, 17507929, 25901680, 26684695 and 3 more]; RPLP2 (IntAct/CORUM) [PMID 12777385, 14681386, 14681455, 17507929, 25901680, 26684695 and 3 more]; RPS10 (CORUM) [PMID 14681386]; RPS11 (CORUM) [PMID 12777385, 14681386]; RPS12 (CORUM) [PMID 12777385, 14681386]; RPS13 (CORUM) [PMID 12777385, 14681386]; RPS14 (CORUM) [PMID 12777385, 14681386]; RPS15 (CORUM) [PMID 12777385, 14681386]; RPS15A (CORUM) [PMID 12777385, 14681386]; RPS16 (CORUM) [PMID 12777385, 14681386]; RPS17 (CORUM) [PMID 12777385, 14681386]; RPS18 (CORUM) [PMID 12777385, 14681386]; RPS19 (CORUM) [PMID 14681386]; RPS2 (CORUM) [PMID 12777385, 14681386].
RPL7A is in a complex with RPS20 (CORUM) [PMID 14681386]; RPS21 (CORUM) [PMID 14681386]; RPS23 (CORUM) [PMID 12777385, 14681386]; RPS24 (CORUM) [PMID 12777385, 14681386]; RPS25 (CORUM) [PMID 14681386]; RPS26 (CORUM) [PMID 14681386]; RPS27 (CORUM) [PMID 14681386]; RPS27A (CORUM) [PMID 14681386]; RPS28 (CORUM) [PMID 14681386]; RPS29 (CORUM) [PMID 12777385, 14681386]; RPS3 (CORUM) [PMID 14681386]; RPS3A (CORUM) [PMID 12777385, 14681386]; RPS4X (CORUM) [PMID 14681386]; RPS4Y1 (CORUM) [PMID 14681386]; RPS5 (CORUM) [PMID 14681386]; RPS6 (CORUM) [PMID 12777385, 14681386]; RPS7 (CORUM) [PMID 12777385, 14681386]; RPS8 (CORUM) [PMID 12777385, 14681386]; RPS9 (CORUM) [PMID 12777385, 14681386]; RPSA (CORUM) [PMID 14681386]; RSL1D1 (CORUM) [PMID 12777385]; RSL24D1 (CORUM) [PMID 17507929]; SCYL2 (CORUM) [PMID 12777385]; SLC25A5 (CORUM) [PMID 12777385]; SNU13 (CORUM) [PMID 12777385].
RPL7A is in a complex with SRP14 (CORUM) [PMID 12777385]; SRPK1 (CORUM) [PMID 12777385]; TARBP2 (CORUM) [PMID 17507929]; TCOF1 (CORUM) [PMID 12777385]; TOP1 (CORUM) [PMID 12777385]; TUBA1A (CORUM) [PMID 12777385]; TUBB1 (CORUM) [PMID 12777385]; TUFM (CORUM) [PMID 12777385]; U2AF1 (CORUM) [PMID 12777385]; U2AF2 (CORUM) [PMID 12777385]; UBA52 (IntAct/CORUM) [PMID 14681386, 14681455, 25901680, 26684695, 30075139, 34081545 and 1 more]; YBX1 (CORUM) [PMID 12777385].